Organism: Danio rerio
Source: Gene Ontology annotations
Aspect: molecular function
Evidence codes: IBA biological aspect of ancestor; IEA electronic annotation

Genes annotated directly (1):
- si:ch211-195b15.8 (si:ch211-195b15.8): enables, IBA

Genes annotated directly: enables, IEA (4):
- dusp1 (dual specificity phosphatase 1)
- dusp5 (dual specificity phosphatase 5)
- dusp28 (dual specificity phosphatase 28)
- si:ch1073-184j22.2 (si:ch1073-184j22.2)

Genes annotated directly: enables, IEA; IBA (5):
- si:dkey-175m17.7 (si:dkey-175m17.7)
- dusp7 (dual specificity phosphatase 7)
- dusp10 (dual specificity phosphatase 10)
- dusp16 (dual specificity phosphatase 16)
- dusp8b (dual specificity phosphatase 8b)

GO term: MAP kinase tyrosine/serine/threonine phosphatase activity
Catalysis of the reaction: MAP kinase serine/threonine/tyrosine phosphate + H2O = MAP kinase serine/threonine/tyrosine + phosphate.
Identifier: GO:0017017
Synonyms: dual-specificity MAP kinase phosphatase activity
Parent terms: is a protein tyrosine/serine/threonine phosphatase activity; is a MAP kinase phosphatase activity
